ZSCAN5DP (zinc finger and SCAN domain containing 5D pseudogene)
Homo sapiens, TransmiR v3, ChIP-seq

Level 1: binding at a predicted promoter (5):
hsa-mir-12136 hsa-mir-4697 hsa-mir-4669 hsa-mir-3648-2 hsa-mir-10396a

Level 2: binding at a promoter supported by high-throughput data (2):
hsa-mir-3192 hsa-mir-4786
